Disease: selective IgG deficiency disease
Species: Xenopus laevis
Database: Alliance of Genome Resources disease annotations
Description: A dysgammaglobulinemia that is characterized by isolated deficiency of an IgG subclass, normal total IgG levels, and subsequent increased susceptibility to recurrent infections, atopic disease, and autoimmune conditions.
Identifier: DOID:14176
Synonyms: IgG Deficiencies; IgG Deficiency; immunoglobin G subclass deficiency; selective deficiency of IgG; selective IgG Immunodeficiency; selective immunoglobulin G deficiency
Parent terms: is a dysgammaglobulinemia
Evidence codes: IEA electronic annotation

Associated genes (2):
- ifng.L (interferon gamma L homeolog): marker via orthology, IEA based on IFNG (Hsa)
- ifng.S (interferon gamma S homeolog): marker via orthology, IEA based on IFNG (Hsa)
